Polyarthritis systemic
Homo sapiens, Enrichr library Rare Diseases AutoRIF Gene Lists

Set type: genes associated with a disease
Resource: https://amp.pharm.mssm.edu/geneshot/

Genes (109):
ACR, ADA, ANG, APC, BAD, BCR, BLK, BTK, C3, C5, CAD, CAPS, CAPS2, CASP1, CCL2, CCL5, CCN2, CCR6, CD14, CD163, CD19, CD22, CD27, CD28, CD34,
CD38, CD4, CD40, CD68, CD69, CD80, CD86, CIC, CRP, CTLA4, CXCL10, CXCL8, CXCR5, EGFR, FAS, FAU, FCGR3B, FLI1, FOS, FOXP3, GCA, GPI, HLA-B, HLA-DRB1, HMGB1,
HMOX1, HP, ICAM1, ICOS, IFNG, IL10, IL17A, IL17C, IL18, IL1B, IL21, IL33, IL6, IRF5, ITGAM, KIT, KL, KY, MEFV, MIP, MMP3, MOK, MPO, MSC, MTOR,
NLRP3, NOD2, PAH, PDC, PDCD1, PIGA, POLE, PTGS2, PTPN22, PTS, REN, RHO, S100A8, SRC, SRI, SSB, STAT1, STAT3, STAT4, SYK, TG, TGFB1, TLE5, TLR2, TLR3,
TLR4, TLR7, TLR9, TNF, TNFAIP3, TNFRSF1A, TNFSF11, TNFSF13B, VIP
